Organism: Gallus gallus
Source: Gene Ontology annotations
Aspect: biological process
Evidence codes: IEA electronic annotation

Genes annotated directly (1):
- LAPTM5 (lysosomal protein transmembrane 5): involved in, IEA

GO term: negative regulation of autophagic cell death
Any process that stops, prevents or reduces the frequency, rate or extent of autophagic cell death.
Identifier: GO:1904093
Synonyms: down regulation of autophagic cell death; down regulation of programmed cell death by macroautophagy; down-regulation of autophagic cell death; down-regulation of programmed cell death by macroautophagy; downregulation of autophagic cell death; downregulation of programmed cell death by macroautophagy
Parent terms: is a negative regulation of programmed cell death; is a regulation of autophagic cell death
Regulates: negatively regulates autophagic cell death
